microRNA set: GO0007196 adenylate cyclase inhibiting g protein coupled glutamate receptor signaling pathway
Species: Mus musculus
Database: miEAA, miRWalk GO mature

microRNAs (3):
- mmu-miR-223-3p
- mmu-miR-758-3p
- mmu-miR-425-5p
